# tracts

Organism: Homo sapiens
Source: Harmonizome dataset GeneRIF Biological Term Annotations
Set type: biological term
Association: gene-biological term associations from literature-supported statements describing functions of genes
Measurement: association by literature curation

Genes (36):
AGTR1, AR, ARX, ATR, ATXN1, ATXN10, ATXN2, BRIP1, CA13, CAMP, CASP8AP2, CXCL9, DEFB118, DEK, DMPK, DTNBP1, FMR1, GRN, HNRNPC, HSP90AA1, IGFBP5, MBL2, MUC1, NRG1, PCBP1,
PLP1, PTBP1, PTBP2, PTPN13, SHH, SOD1, SPAST, TGFB1, TRPA1, U2AF1, U2AF2
